Gene list: cellular potassium ion homeostasis (GO:0030007)
Species: Caenorhabditis elegans
Database: WormEnrichr library Coexpression Predicted GO Biological Process 2018
Set type: genes predicted for the term from their co-expression with genes already linked to it

Genes (141):
abt-2 abt-4 AC3.5 ace-2 act-5 adt-2 alp-1 aman-3 B0303.11 bar-1 bas-1 bcat-1 C14H10.3 C18B2.5 C37C3.2 C38H2.2 camt-1 catp-7 ccch-1 ceh-18 copb-1 cpna-1 csq-1 ctsa-2 ctsa-3.1
daf-12 deb-1 dhcr-24 dlk-1 eat-17 eat-6 egl-10 egl-8 elo-3 emb-9 eps-8 erm-1 F56F10.1 fbl-1 fshr-1 gck-3 gcp-2.1 gcy-12 gcy-28 glna-1 glo-4 gly-5 gon-1 gon-2 got-1.2
gpd-2 gpd-3 gtl-1 haf-4 haf-9 hda-4 hif-1 inx-16 itr-1 K02F3.2 kcc-1 kcc-2 kin-1 kin-2 klf-1 let-805 lev-11 lfe-2 lin-14 madf-9 mans-2 mbl-1 mca-2 mca-3 men-1
mgl-2 mlc-1 mlt-7 mrp-1 mxl-3 ncr-1 nep-2 nhl-1 nhx-8 nkb-1 nkb-3 par-1 pat-12 pcp-1 pcp-3 pde-4 pde-6 pept-1 pept-3 pgp-3 plc-1 pmt-1 pod-2 prdh-1 R07E3.1
rack-1 rig-6 saeg-1 sec-23 sma-10 sma-5 smp-2 snf-3 strt-10 tank-1 tat-2 tax-6 tbc-14 tdo-2 tnt-2 tpa-1 tpi-1 trak-1 tub-2 twk-34 unc-116 unc-15 unc-49 unc-52 unc-54
unc-82 vab-19 vglu-2 vha-16 vha-20 vha-5 vha-6 wars-1 Y16B4A.2 Y32F6A.4 Y41D4A.4 Y47G6A.5 Y70G10A.3 Y92H12A.2 ZC434.9 zipt-2.1
